negative regulation of platelet aggregation
Gallus gallus, Gene Ontology annotations

Any process that decreases the rate, frequency or extent of platelet aggregation. Platelet aggregation is the adhesion of one platelet to one or more other platelets via adhesion molecules.

Identifier: GO:0090331
Parent terms: is a negative regulation of platelet activation; is a negative regulation of homotypic cell-cell adhesion; is a regulation of platelet aggregation
Regulates: negatively regulates platelet aggregation
Aspect: biological process
Evidence codes: IEA electronic annotation

Genes annotated directly (3):
- SH2B3 (SH2B adaptor protein 3): involved in, IEA
- C1QTNF1 (C1q and TNF related 1): involved in, IEA
- CD9 (CD9 molecule): involved in, IEA
